GO0030507 spectrin binding
Homo sapiens, miEAA, miRWalk GO mature

microRNAs (18):
- hsa-miR-221-3p
- hsa-miR-342-3p
- hsa-miR-423-5p
- hsa-miR-331-3p
- hsa-miR-335-5p
- hsa-miR-877-3p
- hsa-miR-122-5p
- hsa-miR-22-3p
- hsa-miR-320b
- hsa-miR-148b-3p
- hsa-miR-93-3p
- hsa-miR-24-3p
- hsa-miR-107
- hsa-miR-320a-3p
- hsa-miR-16-5p
- hsa-miR-18a-3p
- hsa-miR-1301-3p
- hsa-miR-34a-5p
